Relations of Homo sapiens HIF1A in curated interaction databases, through Pathway Commons

HIF1A interacts with AAMP (BIND) [PMID 15780936]; ABCF2 (BioGRID) [PMID 27320910]; ACTA1 (IntAct/BioGRID) [PMID 28514442, 33961781]; ACTL6A (BioGRID) [PMID 27320910]; ACTR2 (BioGRID) [PMID 27320910]; AIFM1 (BioGRID) [PMID 27320910]; AKT1 (BioGRID) [PMID 28205554]; ALDH1A3 (BioGRID) [PMID 27320910]; ALDH1B1 (BioGRID) [PMID 27320910]; APEX1 (BioGRID/HPRD) [PMID 10594042]; AR (IntAct/BioGRID/HPRD) [PMID 17426252, 22865883]; ARF3 (BioGRID) [PMID 27320910]; ARL1 (BioGRID) [PMID 27320910]; ARNT (BIND/IntAct/DIP/BioGRID/HPRD) [PMID 7836384, 8663540, 8816435, 8927054, 9079689, 9113979 and 59 more]; ARNT2 (IntAct/BioGRID/HPRD) [PMID 8927054, 24722188, 28514442, 33961781]; ARRB1 (IntAct/BioGRID) [PMID 21685944]; ARRB2 (BioGRID) [PMID 34007068]; ASIC4 (BIND) [PMID 15780936]; ATAD3A (BioGRID) [PMID 27320910]; ATF2 (BIND) [PMID 15546613]; ATM (BioGRID) [PMID 21095582]; AURKA (BioGRID) [PMID 28205554]; BAG2 (BioGRID) [PMID 27320910]; BANP (IntAct/BioGRID) [PMID 20562859]; BAP1 (BioGRID) [PMID 36656861].
HIF1A interacts with BCL2 (BioGRID) [PMID 20668552, 23836782]; BCL2L11 (BIND) [PMID 15780936]; BCR (BioGRID) [PMID 21124777]; BDH1 (BioGRID) [PMID 27320910]; BHLHE41 (IntAct/DIP/BioGRID) [PMID 22801492]; BMAL1 (IntAct/HPRD) [PMID 9576906, 25416956, 31515488]; BNIP3 (BioGRID) [PMID 12879018]; BRCA1 (BioGRID) [PMID 16543242]; BTAF1 (BioGRID) [PMID 27320910]; CA9 (BioGRID) [PMID 23991099, 26164067]; CAND1 (BioGRID) [PMID 34611473]; CAPN1 (BioGRID) [PMID 19458911]; CASR (BioGRID) [PMID 19456861, 21316481]; CBFA2T3 (BioGRID) [PMID 25974097]; CBL (BioGRID) [PMID 35931247]; CBX4 (IntAct) [PMID 24434214]; CCAR2 (BioGRID) [PMID 27320910]; CCND2 (BioGRID) [PMID 28205554]; CDC34 (BioGRID) [PMID 15611064]; CDC6 (BioGRID) [PMID 23405012]; CDK1 (BioGRID) [PMID 25071185, 27320910]; CDK2 (BioGRID) [PMID 25071185]; CDK4 (BioGRID) [PMID 28205554]; CDK6 (BioGRID) [PMID 28205554]; CDK8 (IntAct/BioGRID) [PMID 23746844].
HIF1A interacts with CDK9 (BioGRID) [PMID 27320910]; CDKN1A (BIND) [PMID 15780936]; CDKN2A (BIND/BioGRID/HPRD) [PMID 11382768, 28205554]; CDKN2B (BioGRID) [PMID 28205554]; CEBPA (BioGRID) [PMID 18024476, 21880716]; CEP350 (IntAct/BioGRID) [PMID 26496610]; CHD4 (BioGRID) [PMID 32699137]; CITED2 (HPRD) [PMID 12778114]; CLP1 (BioGRID) [PMID 27320910]; COMMD1 (BioGRID) [PMID 19802386, 20458141]; COPS5 (BIND/BioGRID/HPRD) [PMID 11707426, 15082527, 26352431]; COX5B (BIND) [PMID 15780936]; CPEB2 (BioGRID) [PMID 22157746]; CPNE5 (BIND) [PMID 15780936]; CPSF1 (BioGRID) [PMID 27320910]; CREB1 (BIND/BioGRID) [PMID 15780936, 27808477]; CREB3L1 (BioGRID) [PMID 26558437]; CREBBP (BIND/IntAct/BioGRID/HPRD) [PMID 8917528, 9887100, 10202154, 11959977, 11983697, 15154850 and 10 more]; CSNK1D (BioGRID) [PMID 20699359]; CSNK2A1 (IntAct/HPRD) [PMID 17382325]; CTNNB1 (IntAct/BioGRID/HPRD) [PMID 17220880, 22865883, 23246962, 23671189, 24650032]; CTSB (BioGRID) [PMID 27320910]; CUL2 (IntAct/BioGRID) [PMID 17132228, 17439941, 18323857, 19940151, 23401859, 27320910 and 1 more]; CX3CR1 (BioGRID) [PMID 22952674]; CXCR4 (BioGRID) [PMID 17083723].
HIF1A interacts with CYP1A2 (BioGRID) [PMID 33500715]; DAP3 (BioGRID/HPRD) [PMID 10903152]; DCAF13 (BioGRID) [PMID 34611473]; DCAF8 (BioGRID) [PMID 34611473]; DCUN1D1 (BioGRID) [PMID 23401859]; DDB1 (BioGRID) [PMID 27320910]; DDX18 (BIND) [PMID 15780936]; DDX39A (BioGRID) [PMID 27320910]; DGCR8 (IntAct) [PMID 26766590]; DIMT1 (BioGRID) [PMID 27320910]; DNAI1 (BioGRID) [PMID 22367210]; DNAJA1 (BioGRID) [PMID 27320910]; DNAJA2 (BioGRID) [PMID 27320910]; DNAJA3 (BioGRID) [PMID 27320910]; DNAJB1 (BioGRID) [PMID 21124777]; DNAJB6 (BioGRID) [PMID 27320910]; DPM1 (BioGRID) [PMID 27320910]; DROSHA (IntAct) [PMID 26766590]; E2F1 (BIND) [PMID 11799067, 15706352, 15731768]; E2F2 (BIND) [PMID 15706352]; E2F3 (BIND) [PMID 15706352]; E2F4 (BIND) [PMID 11799067, 15525513, 15706352, 15782160]; E2F7 (BioGRID) [PMID 26681691]; EAF2 (IntAct/BioGRID) [PMID 24421387]; EARS2 (BioGRID) [PMID 27320910].
HIF1A interacts with ECPAS (BioGRID) [PMID 27320910]; EFTUD2 (BioGRID) [PMID 27320910]; EGLN1 (BIND/IntAct/DIP/BioGRID/HPRD) [PMID 15474027, 15721254, 16098467, 16155211, 16407130, 16511565 and 23 more]; EGLN2 (IntAct/BioGRID/HPRD) [PMID 11292861, 15474027, 16155211, 16511565, 17353276, 17986458 and 2 more]; EGLN3 (BIND/IntAct/BioGRID/HPRD) [PMID 15474027, 15721254, 16155211, 16511565, 17069766, 17353276 and 11 more]; EHD3 (BIND) [PMID 15780936]; EIF5A2 (BioGRID) [PMID 24561231]; ELAVL1 (BioGRID) [PMID 17967866, 27320910]; ELK1 (BioGRID) [PMID 23840432]; ELK4 (BIND) [PMID 9130707]; ELL (BioGRID) [PMID 20166137]; ELOB (IntAct/BioGRID) [PMID 12004076, 12050673, 17353276, 18323857, 19940151, 23401859 and 1 more]; ELOC (IntAct/BioGRID) [PMID 12004076, 12050673, 17244529, 17353276, 17558023, 17965024 and 3 more]; ELP1 (BioGRID) [PMID 27320910]; ELP3 (BioGRID) [PMID 27320910]; EP300 (BIND/IntAct/DIP/BioGRID/HPRD) [PMID 8917528, 11063749, 11278891, 11823643, 11940656, 11959990 and 54 more]; EP400 (BioGRID) [PMID 27320910]; EPAS1 (BioGRID) [PMID 23275444]; EPHA2 (BioGRID) [PMID 28205554]; EPO (BIND/BioGRID) [PMID 11306706, 11532856, 15674338]; ERAL1 (BioGRID) [PMID 27320910]; ERCC3 (BIND) [PMID 15780936]; ESR1 (IntAct/BioGRID) [PMID 15695373, 18509053, 21182205]; ESRRA (IntAct/DIP/BioGRID) [PMID 18509053]; ESRRB (BioGRID) [PMID 18509053].
HIF1A interacts with ESRRG (BioGRID) [PMID 18509053]; ETV4 (BioGRID) [PMID 22075993]; F12 (BioGRID) [PMID 18838541]; FAF1 (BioGRID) [PMID 18775313]; FAF2 (IntAct/BioGRID) [PMID 18775313]; FANCI (BioGRID) [PMID 27320910]; FASN (IntAct/BioGRID) [PMID 27320910, 28775317, 36604718]; FAT1 (BioGRID) [PMID 27320910]; FBP1 (IntAct/DIP) [PMID 25043030]; FBXL16 (IntAct/BioGRID) [PMID 34818544]; FBXO28 (BioGRID) [PMID 36115843]; FBXO8 (BioGRID) [PMID 32796813]; FBXW7 (BioGRID) [PMID 21964756]; FDX1 (IntAct/BioGRID) [PMID 26496610]; FGF11 (BioGRID) [PMID 28027390]; FGFR4 (BioGRID) [PMID 28205554]; FHL1 (BioGRID) [PMID 23086815]; FHL2 (BioGRID) [PMID 22219185, 23086815]; FHL3 (BioGRID) [PMID 23086815]; FLII (BioGRID) [PMID 27320910]; FN1 (IntAct/BioGRID) [PMID 26496610]; FOS (BioGRID) [PMID 23549086]; FOXM1 (BioGRID) [PMID 19097132]; FOXO3 (IntAct/DIP) [PMID 18268343]; FTCD (BioGRID) [PMID 24686083].
HIF1A interacts with FZR1 (BioGRID) [PMID 28205554]; GATA2 (HPRD) [PMID 11278891]; GATA3 (IntAct/BioGRID) [PMID 28263977]; GBF1 (BioGRID) [PMID 27320910]; GCN1 (BioGRID) [PMID 27320910]; GKAP1 (IntAct/BioGRID) [PMID 26496610]; GLIS2 (BioGRID) [PMID 28205554]; GLUD1 (BioGRID) [PMID 27320910]; GMPPA (BIND) [PMID 15780936]; GNL3 (BioGRID) [PMID 27320910]; GPLD1 (BioGRID) [PMID 26680696]; GTF2I (BioGRID) [PMID 27320910]; GYPC (BIND) [PMID 15780936]; H2AX (BioGRID) [PMID 27918549]; H2BC9 (IntAct/BioGRID) [PMID 30021884]; H4C1 (BioGRID) [PMID 27320910, 30804502]; H4C11 (BioGRID) [PMID 27320910, 30804502]; H4C12 (BioGRID) [PMID 27320910, 30804502]; H4C13 (BioGRID) [PMID 27320910, 30804502]; H4C14 (BioGRID) [PMID 27320910, 30804502]; H4C15 (BioGRID) [PMID 27320910, 30804502]; H4C16 (BioGRID) [PMID 27320910, 30804502]; H4C2 (BioGRID) [PMID 27320910, 30804502]; H4C3 (BioGRID) [PMID 27320910, 30804502]; H4C4 (BioGRID) [PMID 27320910, 30804502].
HIF1A interacts with H4C5 (BioGRID) [PMID 27320910, 30804502]; H4C6 (BioGRID) [PMID 27320910, 30804502]; H4C8 (BioGRID) [PMID 27320910, 30804502]; H4C9 (BioGRID) [PMID 27320910, 30804502]; HCFC1 (BioGRID) [PMID 27320910]; HDAC1 (IntAct/BioGRID/HPRD) [PMID 11641274, 16511565, 17273746, 21148070, 24015760]; HDAC2 (IntAct/BioGRID) [PMID 11641274, 25241761]; HDAC3 (BioGRID) [PMID 11641274, 17273746]; HDAC4 (IntAct/BioGRID) [PMID 15280364, 16951198, 19071119, 21148070, 30867818]; HDAC5 (IntAct/BioGRID) [PMID 19071119]; HDAC6 (BioGRID) [PMID 16951198]; HDAC7 (BioGRID) [PMID 15280364, 21148070]; HEATR1 (BioGRID) [PMID 27320910]; HECTD1 (BioGRID) [PMID 34611473]; HEXIM1 (BioGRID) [PMID 24015760]; HIF1A-AS2 (BioGRID) [PMID 14744852]; HIF1AN (BIND/IntAct/DIP/BioGRID/HPRD) [PMID 11641274, 12042299, 12432100, 12446723, 16189267, 17003112 and 10 more]; HIF3A (IntAct/BioGRID/HPRD) [PMID 11734856, 16126907, 16182248]; HK1 (BioGRID) [PMID 25974097]; HMGA1 (BioGRID) [PMID 27445976]; HNF4A (BIND/BioGRID) [PMID 12097158, 14741200, 14988562]; HNRNPF (BioGRID) [PMID 27320910]; HNRNPL (BioGRID) [PMID 28611215]; HNRNPM (BioGRID) [PMID 27320910]; HSD17B12 (BioGRID) [PMID 27320910].
HIF1A interacts with HSP90AA1 (BIND/IntAct/BioGRID/HPRD) [PMID 9079689, 14726529, 14764593, 15147973, 15319539, 16507982 and 15 more]; HSP90AB1 (IntAct/BioGRID) [PMID 18538669, 19802386, 20668552, 26517842]; HSPA1L (BioGRID) [PMID 28759037]; HSPA2 (BioGRID) [PMID 26164067]; HSPA4 (BioGRID) [PMID 14726529, 15319539, 16507982, 16951198, 19802386, 19940151 and 2 more]; HSPA8 (BioGRID) [PMID 23457305, 23880665]; ICAM1 (BioGRID) [PMID 25879517]; IDH3B (BioGRID) [PMID 27320910]; IGFBP2 (BIND) [PMID 15780936]; IKBKB (BioGRID) [PMID 26500060]; IKBKG (BioGRID) [PMID 26500060]; IL11 (BioGRID) [PMID 23549086]; IL1B (BIND) [PMID 15780936]; ING1 (BioGRID) [PMID 25611387]; IPO5 (BioGRID) [PMID 27320910]; IQGAP1 (BioGRID) [PMID 27320910]; IQGAP3 (BioGRID) [PMID 27320910]; ISG15 (BioGRID) [PMID 24056783]; JUN (BIND/BioGRID/HPRD) [PMID 11739718, 15546613, 19738058, 25879517]; JUP (BioGRID) [PMID 33591636]; KAT2B (IntAct/BioGRID) [PMID 16543236, 20620956, 21148070, 22908229]; KAT5 (BioGRID) [PMID 27320910]; KDM3A (BioGRID) [PMID 22645302, 28843785]; KDM4C (BioGRID) [PMID 23129632]; KEAP1 (BioGRID) [PMID 34611473].
HIF1A interacts with KLF6 (BioGRID) [PMID 25879517]; KLHL8 (BioGRID) [PMID 34611473]; KPNA1 (BioGRID) [PMID 18187047, 24067372]; KPNA3 (BioGRID) [PMID 18187047]; KPNA4 (BioGRID) [PMID 19788888]; KPNA5 (BioGRID) [PMID 18187047]; KPNA6 (BioGRID) [PMID 18187047, 19788888]; LAMP2 (BioGRID) [PMID 19458911, 23457305, 23880665]; LAPTM4A (BIND) [PMID 15780936]; LATS2 (BioGRID) [PMID 28205554]; LDHA (BioGRID) [PMID 25974097]; LGALS4 (BioGRID) [PMID 17942596]; LIMS1 (BIND) [PMID 15780936]; LINC01139 (BioGRID) [PMID 26751287]; LRP1B (BIND) [PMID 15780936]; LRPPRC (BioGRID) [PMID 27320910]; LRRK2 (BioGRID) [PMID 26751287]; LYSMD2 (IntAct/BioGRID) [PMID 26496610]; MAFG (BioGRID) [PMID 18538669]; MAFK (BioGRID) [PMID 18538669]; MAML1 (DIP) [PMID 18427106]; MAP2K3 (BioGRID) [PMID 28205554]; MAP2K5 (BioGRID) [PMID 28205554]; MAPK1 (BioGRID) [PMID 12588875, 16954218, 18687685]; MAPK3 (HPRD) [PMID 10551817].
HIF1A interacts with MARCHF7 (BioGRID) [PMID 34611473]; MATR3 (BioGRID) [PMID 27320910]; MAX (IntAct/BioGRID/HPRD) [PMID 17418410]; MCL1 (BioGRID) [PMID 20829524]; MCM3 (BioGRID) [PMID 21658608]; MCM7 (BioGRID) [PMID 21658608, 27320910]; MDM2 (BioGRID/HPRD) [PMID 10640274, 12606552, 15385570, 15880652, 17234751, 19696166 and 2 more]; MED12 (IntAct/BioGRID) [PMID 23746844]; MED13 (IntAct/BioGRID) [PMID 23746844]; MED13L (IntAct/BioGRID) [PMID 23746844]; MED14 (IntAct/BioGRID) [PMID 23746844]; MED15 (IntAct/BioGRID) [PMID 23746844]; MED23 (IntAct/BioGRID) [PMID 23746844]; MEIS1 (BIND) [PMID 15780936]; METTL15 (BioGRID) [PMID 27320910]; MICOS13 (IntAct/BioGRID) [PMID 26496610]; MID2 (IntAct/BioGRID) [PMID 26496610]; MIF (BioGRID) [PMID 26352431]; MKRN2 (BioGRID) [PMID 32460013]; MMS19 (BioGRID) [PMID 27320910]; MON2 (BioGRID) [PMID 27320910]; MPV17 (BIND) [PMID 15780936]; MSH2 (BIND/BioGRID) [PMID 15780936, 27320910]; MSH6 (BIND/BioGRID) [PMID 15780936, 27320910]; MTA1 (IntAct/BioGRID/HPRD) [PMID 16511565, 16969516].
HIF1A interacts with MTOR (BioGRID) [PMID 27320910]; MUC1 (IntAct/DIP) [PMID 22869720]; MYC (BioGRID) [PMID 15071503, 28205554]; MYH1 (IntAct/BioGRID) [PMID 28514442, 33961781]; MYH2 (IntAct/BioGRID) [PMID 28514442, 33961781]; MYH3 (IntAct/BioGRID) [PMID 28514442, 33961781]; MYH4 (IntAct/BioGRID) [PMID 28514442, 33961781]; MYH6 (IntAct/BioGRID) [PMID 28514442, 33961781]; MYL1 (IntAct/BioGRID) [PMID 28514442, 33961781]; MYO1B (BioGRID) [PMID 27320910]; MYO9B (BioGRID) [PMID 27320910]; NAA10 (IntAct/BioGRID/HPRD) [PMID 12464182, 16288748, 16511565, 16638120, 30237125]; NAA11 (HPRD) [PMID 16638120]; NANOG (BioGRID) [PMID 34592152]; NBEAL1 (IntAct/BioGRID) [PMID 26496610]; NBN (BioGRID) [PMID 25959252]; NCOA1 (BioGRID/HPRD) [PMID 10594042]; NCOA2 (HPRD) [PMID 10594042]; NDN (BioGRID/HPRD) [PMID 15978586]; NEDD8 (BioGRID) [PMID 21193393]; NES (IntAct/BioGRID) [PMID 26496610]; NF2 (BioGRID) [PMID 28205554]; NLN (IntAct/BioGRID) [PMID 26496610]; NOTCH1 (IntAct/DIP) [PMID 18427106]; NPM3 (HPRD) [PMID 16424018].
HIF1A interacts with NQO1 (BioGRID) [PMID 27320910, 27966538]; NR4A1 (BioGRID/HPRD) [PMID 18305400]; NSF (BioGRID) [PMID 27320910]; NSFL1C (BioGRID) [PMID 18775313]; NTPCR (BioGRID) [PMID 27320910]; NUP210 (BioGRID) [PMID 27320910]; NUP93 (BioGRID) [PMID 27320910]; OS9 (BIND/IntAct/BioGRID/HPRD) [PMID 15721254, 21118962]; OSGEPL1 (BIND) [PMID 15780936]; OTUB1 (BioGRID) [PMID 35732631]; OTUD7B (BioGRID) [PMID 25355043]; PARP1 (BioGRID) [PMID 18314489]; PCBP1 (BIND/BioGRID) [PMID 15780936, 27320910]; PCBP2 (BioGRID) [PMID 27320910]; PCGF2 (IntAct/BioGRID) [PMID 21602890]; PDGFRB (BioGRID) [PMID 33961781]; PDK1 (BioGRID) [PMID 25974097]; PDP1 (BioGRID) [PMID 27320910]; PELO (BioGRID) [PMID 27320910]; PER1 (HPRD) [PMID 11726537]; PFKFB3 (BioGRID) [PMID 25974097]; PFKFB4 (BioGRID) [PMID 25974097]; PFKL (BioGRID) [PMID 27320910]; PFKM (BioGRID) [PMID 25974097]; PGK1 (BioGRID/HPRD) [PMID 8089148, 23991099].
HIF1A interacts with PIAS1 (IntAct/BioGRID) [PMID 26496610]; PIAS4 (IntAct) [PMID 20661221]; PIN1 (BioGRID) [PMID 33550096]; PKM (IntAct/BioGRID) [PMID 21620138]; PLD1 (BioGRID) [PMID 25361009]; PLD2 (BioGRID) [PMID 26611735]; PLEKHA5 (IntAct/BioGRID) [PMID 26496610]; PLK3 (BioGRID) [PMID 20889502, 28515325]; PNPLA6 (BioGRID) [PMID 27320910]; POLR2B (BioGRID) [PMID 27320910]; POLRMT (BioGRID) [PMID 27320910]; PPIL1 (BIND) [PMID 15780936]; PPP1R13L (BioGRID) [PMID 35169254]; PPP2R1A (BioGRID) [PMID 27320910]; PRKACA (BioGRID) [PMID 27245613]; PRKDC (BioGRID) [PMID 15272235, 27320910, 35031618]; PRKN (BioGRID) [PMID 29180628, 30784061]; PRPF6 (BioGRID) [PMID 27320910]; PRPF8 (BioGRID) [PMID 27320910]; PSMA4 (IntAct/DIP/BioGRID) [PMID 22801492, 27918549]; PSMA7 (IntAct/BioGRID/HPRD) [PMID 11389899, 18313384]; PSMC3 (BioGRID/HPRD) [PMID 14556007]; PSMD10 (BioGRID) [PMID 26364616]; PTBP1 (BioGRID) [PMID 17967866]; PTGES3 (BioGRID) [PMID 15319539].
HIF1A interacts with PTK6 (BioGRID) [PMID 23928995, 26751287]; PTPN4 (BIND) [PMID 15780936]; PYCARD (BioGRID) [PMID 32883954]; RAB13 (BioGRID) [PMID 27320910]; RAB44 (BIND) [PMID 15780936]; RACGAP1 (BioGRID) [PMID 23458834]; RACK1 (BioGRID) [PMID 17244529, 17875644, 19251694, 23722539, 24648344, 25204544 and 2 more]; RAD23B (BioGRID) [PMID 22537386]; RALY (BioGRID) [PMID 27320910]; RB1 (BIND/BioGRID) [PMID 15674338]; RBL2 (BIND) [PMID 15525513]; RBM38 (BioGRID) [PMID 25622105]; RBX1 (BioGRID) [PMID 23401859]; RELA (BioGRID) [PMID 23123196]; RFC2 (BioGRID) [PMID 27320910]; RFC3 (BioGRID) [PMID 27320910]; RFC4 (BioGRID) [PMID 27320910]; RFC5 (BioGRID) [PMID 27320910]; RHBDF1 (BioGRID) [PMID 24648344]; RHOBTB3 (BioGRID) [PMID 26215701]; RICTOR (BioGRID) [PMID 27320910]; RLIM (BioGRID) [PMID 34611473]; RNF4 (BioGRID) [PMID 29180619]; RNF5 (BioGRID) [PMID 34611473]; RORA (BioGRID) [PMID 14742449].
HIF1A interacts with RPRM (BIND) [PMID 15780936]; RPTOR (BioGRID) [PMID 17502379]; RUNX1 (BioGRID) [PMID 17684492]; RUNX1T1 (BioGRID) [PMID 34369622]; RUNX2 (BioGRID) [PMID 22351759]; RUNX3 (BioGRID) [PMID 23542169]; RUVBL1 (BioGRID) [PMID 27320910]; RUVBL2 (BioGRID) [PMID 20603076, 27320910]; RWDD3 (IntAct/BioGRID/HPRD) [PMID 17956732, 25500545]; SAMHD1 (BioGRID) [PMID 27320910]; SART3 (BioGRID) [PMID 24984263]; SAT1 (BioGRID) [PMID 17875644]; SAT2 (BioGRID) [PMID 17558023]; SENP3 (IntAct/BioGRID) [PMID 19680224]; SEPTIN4 (BioGRID) [PMID 34230460]; SEPTIN9 (IntAct/BioGRID) [PMID 16424018, 19251694, 23977378, 24067372]; SETD7 (BioGRID) [PMID 25637186]; SF3B2 (BioGRID) [PMID 27320910]; SHC1 (BioGRID) [PMID 12114320]; SIN3A (BioGRID) [PMID 24278015]; SIRT1 (BioGRID) [PMID 20620956, 22479397]; SIRT2 (BioGRID) [PMID 24681946]; SIRT6 (BioGRID) [PMID 33436551]; SLC25A22 (BioGRID) [PMID 27320910]; SLC35F6 (BIND) [PMID 15780936].
HIF1A interacts with SMAD3 (IntAct/BioGRID) [PMID 11486006, 12228247, 14741200, 28471448]; SMARCA2 (BioGRID) [PMID 15347669]; SMARCA4 (BioGRID) [PMID 15347669]; SMURF2 (BioGRID) [PMID 34611473]; SMYD3 (BIND/BioGRID) [PMID 15235609, 36273580]; SNHG11 (BioGRID) [PMID 33060856]; SNRNP200 (BioGRID) [PMID 27320910]; SP1 (BIND/IntAct/BioGRID/HPRD) [PMID 12228247, 15780936, 17024177, 17418410]; SP110 (BIND) [PMID 15780936]; SPEG (BIND) [PMID 15780936]; SPRY2 (BioGRID) [PMID 27281823]; SPTLC1 (BioGRID) [PMID 27320910]; SQSTM1 (BioGRID) [PMID 24220190]; SRC (BioGRID) [PMID 15155277, 15615775, 15735682]; SRF (BIND) [PMID 15610731]; SRPRB (BioGRID) [PMID 27320910]; SSX4 (IntAct/BioGRID/HPRD) [PMID 16189514, 21516116, 31515488, 33961781]; SSX4B (IntAct/BioGRID/HPRD) [PMID 16189514, 21516116, 31515488, 33961781]; STAT3 (BioGRID/HPRD) [PMID 15735682, 18985005, 23604114, 23991099]; STK11 (BioGRID) [PMID 28205554]; STK11IP (BIND) [PMID 15780936]; STK39 (BioGRID) [PMID 27320910]; STUB1 (BioGRID) [PMID 19940151, 25637186]; SUCO (BioGRID) [PMID 12924942]; SUMO1 (IntAct/BioGRID) [PMID 15465032, 20661221, 24434214].
HIF1A interacts with SUMO3 (IntAct) [PMID 19680224]; TBCD (BioGRID) [PMID 27320910]; TCEANC2 (IntAct/BioGRID) [PMID 26496610]; TEAD2 (BioGRID) [PMID 28205554]; TELO2 (BioGRID) [PMID 27320910]; TET1 (BioGRID) [PMID 25517638]; TIMM50 (BioGRID) [PMID 27320910]; TMEM33 (BioGRID) [PMID 27320910]; TNS1 (BIND) [PMID 15780936]; TP53 (BIND/IntAct/BioGRID/HPRD) [PMID 9537326, 10640274, 11593383, 12124396, 12606552, 15629713 and 2 more]; TP53I3 (BIND) [PMID 15780936]; TP63 (BioGRID) [PMID 11971180]; TP73 (BioGRID) [PMID 25535359]; TRAF6 (BioGRID) [PMID 23722539, 27918549]; TRIM21 (BioGRID) [PMID 33813275]; TRIM28 (BioGRID) [PMID 24278015, 27320910, 35031618, 36637424]; TRIM37 (BioGRID) [PMID 34611473]; TRIP13 (BioGRID) [PMID 27320910]; TRRAP (BioGRID) [PMID 27320910]; TSGA10 (BIND/IntAct/HPRD) [PMID 15780936, 16777103]; TTC1 (IntAct/BioGRID) [PMID 26496610]; TUBA1A (BioGRID) [PMID 22367210]; TUFM (BioGRID) [PMID 27320910]; TWIST1 (BioGRID) [PMID 23623921]; TXNIP (BioGRID) [PMID 18062927, 33896068].
HIF1A interacts with UACA (IntAct/BioGRID) [PMID 26496610]; UBC (BioGRID) [PMID 2106471, 12726862, 16424018, 16611863, 17828303, 18305400 and 5 more]; UBE2D1 (BioGRID) [PMID 15611064]; UBE2I (BioGRID) [PMID 15465032, 17938407]; UBE3C (BioGRID) [PMID 27320910]; UBXN1 (BioGRID) [PMID 18775313]; UBXN7 (IntAct/BioGRID) [PMID 18775313, 22537386]; UCHL1 (BioGRID) [PMID 35339825, 36400971]; UMPS (BioGRID) [PMID 27320910]; UNC45A (BioGRID) [PMID 27320910]; USP19 (BioGRID) [PMID 22128162]; USP20 (BioGRID) [PMID 15776016]; USP22 (BioGRID) [PMID 31776228]; USP25 (BioGRID) [PMID 35440539]; USP28 (BioGRID) [PMID 30622440]; USP29 (BioGRID) [PMID 34272356, 34601505]; USP7 (BioGRID) [PMID 27934968, 34740372]; USP8 (IntAct) [PMID 24378640]; USP9X (BioGRID) [PMID 34592152]; UTP23 (IntAct/BioGRID) [PMID 26496610]; VASP (BioGRID) [PMID 17412998]; VCP (IntAct/BioGRID) [PMID 18775313]; VEGFA (BIND/BioGRID) [PMID 11901189, 15674338, 17413038, 22952674, 23549086, 23928995 and 1 more]; VHL (BIND/IntAct/DIP/BioGRID/HPRD) [PMID 10353251, 10823831, 10878807, 10944113, 10973499, 11024059 and 122 more]; VHLL (BioGRID/HPRD) [PMID 14757845].
HIF1A interacts with VIRMA (BioGRID) [PMID 29507755]; VWA8 (BioGRID) [PMID 27320910]; WWOX (BioGRID) [PMID 25447306]; WWTR1 (BioGRID) [PMID 25447306]; XBP1 (IntAct/DIP) [PMID 24670641]; XPO1 (BioGRID) [PMID 18687685]; XPO5 (BioGRID) [PMID 27320910]; XPOT (BioGRID) [PMID 27320910]; XRCC5 (BioGRID) [PMID 15272235, 35031618]; XRCC6 (BioGRID) [PMID 15272235, 35031618]; YAP1 (IntAct/DIP/BioGRID) [PMID 25438054, 35937460]; YBX1 (BioGRID) [PMID 27320910]; ZC3H12A (BioGRID) [PMID 24048733]; ZNF197 (BioGRID) [PMID 12682018]; ZNF518A (IntAct/BioGRID) [PMID 26496610]; ZNG1A (BioGRID) [PMID 27320910].
HIF1A is in a complex with APEX1 (CORUM) [PMID 15735682]; ARNT (IntAct/CORUM) [PMID 8663540, 14681455, 23033253, 27721191, 30429208]; BMAL1 (CORUM) [PMID 9576906]; CITED1 (CORUM) [PMID 15735682]; EGLN1 (CORUM) [PMID 15721254]; EGLN3 (CORUM) [PMID 15721254]; ELOB (CORUM) [PMID 12004076]; ELOC (CORUM) [PMID 12004076]; OS9 (CORUM) [PMID 15721254]; PSMC3 (CORUM) [PMID 14556007]; STAT3 (CORUM) [PMID 15735682]; VHL (CORUM) [PMID 12004076, 14556007].